Gene list: PMC2440498__F1
Species: Homo sapiens
Database: Harmonizome dataset PFOCR Pathway Figure Associations 2024
Description: Signaling cascades initiated via TLR2- and TLR4-dependent activation (Pathway Figure Optical Character Recognition, )
Study: PMC2440498
Link: https://pfocr.wikipathways.org/figures/PMC2440498__F1.html
Set type: pathway
Association: protein-pathway associations extracted from figures in published literature
Measurement: association by literature curation

Genes (9):
- TIRAP (TIR domain containing adaptor protein)
- TBK1 (TANK binding kinase 1)
- TLR1 (toll like receptor 1)
- TRAF6 (TNF receptor associated factor 6)
- TLR2 (toll like receptor 2)
- MYD88 (MYD88 innate immune signal transduction adaptor)
- IRF3 (interferon regulatory factor 3)
- TLR6 (toll like receptor 6)
- TLR4 (toll like receptor 4)
